Organism: Homo sapiens
Source: Orphanet rare diseases and associated genes

Associated genes (1):
- MIR184 (microRNA 184): disease-causing germline mutation(s), PMID:21996275

Disease: EDICT syndrome
A rare, autosomal dominant, eye disorder representing a constellation of inherited ocular findings, including early-onset or congenital cataracts, corneal stromal thinning, early-onset keratoconus, corneal endothelial dystrophy, and iris hypoplasia.
Identifier: ORPHA:293936
Parent terms: is a Syndromic genetic keratoconus; is a Syndromic keratoconus
